Factor: prd (paired)
Species: Drosophila melanogaster
Database: GTRD 18.06
Method: at least one ChIP-seq meta-cluster of the factor in the promoter, -1000 to +100 bp from the transcription start site

Bound genes (42):
unc-5, Naus, CG13894, Pgant35A, CG42353, CG43658, Ten-m, Argk2, Trx2, Su(H), chn, CG14762, tRNA:Val-CAC-1-1, for, meigo, mtd, CIAPIN1, mir-4981, Appl, Coq8, lncRNA:CR44415, lncRNA:CR44679, tRNA:iMet-CAT-1-4, lncRNA:CR45962, mtSSB,
sktl, CG17065, CG42680, Gyc76C, tRNA:iMet-CAT-1-5, CG4293, CG33465, ArgRS-m, CG42637, FBgn0259700, insc, CG43844, CG4733, CG31523, CG9380, CG14186, Tim17b1
